# SCH 442416

Organism: Homo sapiens
Source: Probes & Drugs

Targets (5):
- ADORA1 (adenosine A1 receptor): antagonist; biochemical pActivity 5.95; cellular pActivity 7.18
- ADORA2A (adenosine A2a receptor): antagonist; biochemical pActivity 9.35; cellular pActivity 8.39
- ADORA2B (adenosine A2b receptor): antagonist; biochemical pActivity 5.0
- ADORA3 (adenosine A3 receptor): antagonist; biochemical pActivity 5.0
- HPGD (15-hydroxyprostaglandin dehydrogenase): biochemical pActivity 4.4
